# immunoglobulin alpha deficiency

Organism: Homo sapiens
Source: Harmonizome dataset DISEASES Text-mining Gene-Disease Association Evidence Scores
Set type: disease
Association: gene-disease associations from automated text-mining of biomedical literature
Measurement: association by text-mining

A B cell deficiency that is an autosomal recessive disorder caused by mutation in the IgA (CD79 alpha) antigen receptor. (Human Disease Ontology, DOID_0060025)

Genes (52):
CD79A TNFRSF13B C4A MSH5 HLA-A HLA-DQB3 HLA-DQB1 IGHG4 HLA-DRB1 CD40LG CD27 HLA-E HLA-DQA1 MS4A2 A2M CD40 CD19 BTK IFIH1 IGHG2 CD4 CASZ1 NDUFA5 MSH4 CLEC16A
CSN3 AICDA CSN1S1 TNFSF13 ELAVL3 ADGRB1 CYP21A2 TGM2 C1R IL21 MBL2 HLA-B TNFSF12 KRT84 LTA NCF1C HLA-C AIRE TADA1 NCF1 DOCK8 DYNC1I2 HLA-DRB5 INTS11 HLA-DRB4
CD38 SLC3A2
